Transcription factor: ETS1 (ETS proto-oncogene 1, transcription factor)
Species: Homo sapiens
Database: ChEA3, GTEx co-expression library
Content: the 300 genes whose expression follows the factor's most closely across GTEx samples

Co-expressed genes (300):
FLI1, SH2B3, GIMAP5, SP100, MSN, ZNF792, ROBO4, GIMAP6, SWAP70, APOL3, SCARF1, ICAM2, LRRC8C, GIMAP8, SLFN11, CD93, HLA-DMA, PML, IFI16, SP140L, ADGRL4, MYCT1, FGD5, GIMAP7, RAP1B,
HLA-DRB1, PARP14, HLA-F, PLEKHG1, GIMAP4, MDFIC, GVINP1, JAK1, CARD8, RFTN1, HLA-DPA1, IL3RA, CLIC2, NRP1, CDH5, BTN3A3, ZNF548, HLA-DPB1, PALM2AKAP2, MMRN2, GIMAP1, TAP2, MFNG, TRIM22, RAB8B,
PRKCH, DRAM2, TRPV2, ZNFX1, S1PR1, CIITA, PCAT19, TIE1, ADGRF5, HLA-DMB, CD74, ARHGEF15, PTPN12, ARHGAP17, PLXND1, BTN3A2, RASSF1, TEK, B2M, FAM241A, GNG11, TGFBR2, CLEC1A, CTSC, ELK3,
CD84, ELF1, ASAP1, VWF, KANK3, ARHGEF1, ADPGK, MCUB, RBMS2, UVRAG, SH2D3C, DLC1, HLA-DRB6, LDB2, LRRC32, ARHGAP29, IL15, TMEM255B, IL10RA, FXYD5, TMSB4X, PCDH12, TRIM38, CASP10, IRF8,
LSM8, NPAT, CD69, PTPRB, WDFY1, PDCD1LG2, PAK2, HLA-DRA, TNFRSF4, NEDD9, RNF125, ARHGAP31, GPR4, ADCY4, NLRC5, APOL6, TMC6, BCL6B, TNFAIP8, EHD4, MGAT1, MAP3K8, SAMD9L, STING1, WASHC4,
CYYR1, SLFN12L, RASA3, GRAP, CD4, IFNGR1, TMC8, MIR3667HG, ERG, STARD8, BTNL9, IL27RA, TMEM106A, IFNAR2, SP3, CEMIP2, NOTCH4, PLEKHG2, DOCK11, IL15RA, ODF2L, TNFRSF10B, MAN2B1, GARRE1, RNF213,
GBP4, RASIP1, HLA-DOA, AKNA, PARP15, ITGA4, TMEM35B, RBMS1, IL7R, BTN3A1, ECSCR, HLA-DQB1, KLHL6, ERICH1, NRROS, CD36, MIS18BP1, LINC01537, NLRC3, INPP5D, CNOT6L, COLGALT1, ESAM, ADPRH, HYAL2,
CALCRL, ZER1, SLFN12, ABI3, STAT5A, FCMR, SLC30A7, CEPT1, CERKL, IL18BP, TNFRSF10A, CPNE8, CBLB, WIPF1, TNFAIP3, MFAP3, GABPB1, TSPAN4, DOCK2, CCRL2, ARAP3, SH3KBP1, VEGFC, MOB1A, IL1R1,
ERAP1, PARP12, ERAP2, TOLLIP, DUSP6, SYNE3, STK4, PLSCR1, FAM91A1, GPR174, CABP4, TMEM273, ELF4, SDE2, RHOH, NFKB1, CLEC14A, HSPA12B, PKN3, NECAP2, LINC01684, USP5, DIPK2B, HLA-A, PLCG2,
MAML2, CD52, TMEM243, SLFN5, CARD11, ITK, LAP3, EGFL7, CD28, CCDC50, GNAI2, PICALM, CLEC2D, BNIP2, PLEKHA2, ZNF697, CLEC2B, APOBEC3D, GSDMD, NUDCD1, BTN2A3P, HID1-AS1, MAP4K1, BMP6, SP140,
FGD2, SLFN13, EPSTI1, PPARG, ZNF267, DOCK8, ARV1, SMCHD1, RHOA, NOD1, M6PR, UBA7, ARHGAP4, FLT4, RBP7, CD300LG, HLA-DRB5, BTRC, PSMB8, SLAMF6, KLF7, PLEKHO2, MLKL, TIMP3, NUDCD3,
LILRB5, HCP5, PGAP4, MPEG1, MS4A7, HLA-E, PPP1R15B, EMCN, SELP, CXorf38, STOM, DLL4, CCNL1, BANK1, CREB1, IKZF1, NR1H3, LAX1, LCMT1, P2RY8, RECQL, MICB, HLA-DOB, ZC3H12D, TNFRSF14
